# Propanoate metabolism

Organism: Danio rerio
Source: FishEnrichr library KEGG 2019
Set type: genes taking part in a curated pathway

Genes (32):
dldh, bckdha, ldhba, mlycd, aldh6a1, abat, hadhaa, bckdhb, acss2l, echdc1, pccb, pcca, ldha, ehhadh, echs1, suclg2, mcee, acacb, acss2, ldhbb, sucla2, acat1, acss3, suclg1, dbt,
acss1, acadm, acat2, mmut, acaca, hibch, hadhab
